Disease: developmental and epileptic encephalopathy 85
Species: Caenorhabditis elegans
Database: Alliance of Genome Resources disease annotations
Description: A developmental and epileptic encephalopathy characterized by onset of severe refractory seizures in the first year of life, global developmental delay with impaired intellectual development and poor or absent speech, and dysmorphic facial features that has material basis in heterozygous mutation in the SMC1A gene on chromosome Xp11.
Identifier: DOID:0070380
Synonyms: DEE85; developmental and epileptic encephalopathy-85 with or without midline brain defects; early infantile epileptic encephalopathy 85; early infantile epileptic encephalopathy 85, with or without midline brain defects; EIEE85
Parent terms: is a early infantile epileptic encephalopathy; is a X-linked dominant disease; is a developmental and epileptic encephalopathy
Evidence codes: IEA electronic annotation

Associated genes (1):
- him-1 (Structural maintenance of chromosomes protein 1): implicated via orthology, IEA based on SMC1A (Hsa)
